box C/D sno(s)RNA 3'-end processing
Homo sapiens, Gene Ontology annotations

Any process involved in forming the mature 3' end of a box C/D RNA molecule.

Identifier: GO:0000494
Synonyms: box C/D RNA 3' end processing
Parent terms: is a sno(s)RNA 3'-end processing; is a box C/D sno(s)RNA processing
Aspect: biological process
Evidence codes: IBA biological aspect of ancestor; IEA electronic annotation; IMP mutant phenotype

Genes annotated directly (3):
- FBL (fibrillarin rRNA 2'-O-methyltransferase): involved in, IBA
- FBLL1 (fibrillarin like rRNA 2'-O-methyltransferase 1): involved in, IBA
- LARP7 (La ribonucleoprotein 7, transcriptional regulator): involved in, IMP PMID:32017898; IEA
